atypical hemolytic uremic syndrome
Homo sapiens, Harmonizome dataset GAD Gene-Disease Associations

Set type: disease
Association: gene-disease associations curated from genetic association studies
Measurement: genetic association by data aggregation from genome-wide association and other genetic association studies

Genes (9):
- CFHR5 (complement factor H related 5)
- CFHR4 (complement factor H related 4)
- CFHR1 (complement factor H related 1)
- CFHR2 (complement factor H related 2)
- CD46 (CD46 molecule)
- CFH (complement factor H)
- CFI (complement factor I)
- CFHR3 (complement factor H related 3)
- C4BPA (complement component 4 binding protein alpha)
